Liddle syndrome
Xenopus tropicalis, Alliance of Genome Resources disease annotations

A renal tubular transport disease that is characterized by hypertension and hypokalemia caused by dysregulation of epithelial sodium channels causing over expression of the channel.

Identifier: DOID:0050477
Synonyms: Liddle's syndrome; LIDLS; pseudoaldosteronism
Parent terms: is a syndrome; is a renal tubular transport disease
Evidence codes: IEA electronic annotation

Associated genes (10):
- smurf2 (SMAD specific E3 ubiquitin protein ligase 2): implicated via orthology, IEA based on RSP5 (Sce)
- hecw1 (HECT, C2 and WW domain containing E3 ubiquitin protein ligase 1): implicated via orthology, IEA based on RSP5 (Sce)
- scnn1a (sodium channel, non voltage gated 1 alpha subunit): implicated via orthology, IEA based on SCNN1A (Hsa)
- nedd4 (NEDD4 E3 ubiquitin protein ligase): implicated via orthology, IEA based on RSP5 (Sce)
- scnn1g (sodium channel, non voltage gated 1 gamma subunit): implicated via orthology, IEA based on SCNN1G (Hsa)
- itch (itchy E3 ubiquitin protein ligase): implicated via orthology, IEA based on RSP5 (Sce)
- scnn1b (sodium channel, non voltage gated 1 beta subunit): implicated via orthology, IEA based on SCNN1B (Hsa), Scnn1b (Mmu)
- nedd4l (NEDD4 like E3 ubiquitin protein ligase): implicated via orthology, IEA based on RSP5 (Sce)
- wwp2 (WW domain containing E3 ubiquitin protein ligase 2): implicated via orthology, IEA based on RSP5 (Sce)
- wwp1 (WW domain containing E3 ubiquitin protein ligase 1): implicated via orthology, IEA based on RSP5 (Sce)
